Set: CDX2
Species: Homo sapiens
Database: Harmonizome dataset Pathway Commons Protein-Protein Interactions
Description: caudal type homeobox 2. This gene is a member of the caudal-related homeobox transcription factor gene family. The encoded protein is a major regulator of intestine-specific genes involved in cell growth an differentiation. This protein also plays a role in early embryonic development of the intestinal tract. Aberrant expression of this gene is associated with intestinal inflammation and tumorigenesis. [provided by RefSeq, Jan 2012] (NCBI Entrez Gene Database, 1045)
Link: http://www.ncbi.nlm.nih.gov/gene/1045
Set type: interacting protein
Association: protein-protein associations from low-throughput or high-throughput protein-protein interaction data
Measurement: association by data aggregation

Genes (15):
SMARCA4, UBB, SMARCB1, PAX6, MAPK14, EP300, SMARCD1, CREBBP, MAPK1, SMARCA2, GSK3B, CDK2, KDM5B, ACAT2, HNF1A
